Organism: Homo sapiens
Source: Enrichr library Rummagene signatures
Set type: gene sets mined from supplementary tables of open-access papers
Resource: https://rummagene.com/

Labelled down (52):
IDH3B, GHR, PSMC5, UGP2, RPSA, HYAL2, CAV2, FOXO1, MYH7, EPHX1, ECH1, HSP90AB1, RPS20, GOT2, FMO1, ACO2, ANGPTL4, SLC2A4, HADHA, PPP2CA, CTSB, MAPK12, HSP90AB3P, C1QA, DLST,
FABP3, DLD, KEAP1, ACSL4, RELA, ACADL, ENO3, HSP90B2P, THOP1, LDHB, JAK1, ACADS, COX7C, RYR1, CPT1B, HSP90B1, CAT, LAMP1, LIPE, CAV1, AKR1B1, TPM3, ACADM, SUCLG1, GLUL,
RPSA2, ATG5

Gene list: PMC3102668-pone.0019774.s021.xls-LR8 Vs LR7-down Regulation-Pig Gene Symbol
Study: PMC3102668
